Organism: Caenorhabditis elegans
Source: TFLink, small- and large-scale evidence

Targets (122):
- bag-1 (BAG family molecular chaperone regulator 1)
- rpl-37A (Large ribosomal subunit protein eL43)
- dhs-1 (Retinol dehydrogenase 12-like)
- ska-1 (SKA complex subunit 1)
- smu-2 (Smu-2 suppressor of mec-8 and unc-52 protein)
- sec-61.G (Protein transport protein Sec61 subunit gamma)
- trap-3 (Translocon-associated protein subunit gamma)
- dpm-3 (putative dolichol-phosphate mannosyltransferase subunit 3)
- emb-1 (Anaphase-promoting complex subunit emb-1)
- eif-3.I (Eukaryotic translation initiation factor 3 subunit I;Serine-threonine kinase receptor-associated protein)
- tre-1 (Trehalase)
- dnj-29 (J domain-containing protein)
- cpsf-1 (Cleavage/polyadenylation specificity factor A subunit C-terminal domain-containing protein;putative cleavage and polyadenylation specificity factor subunit 1)
- czw-1 (Centromere/kinetochore protein zw10 homolog)
- sup-35 (Regulator of microtubule dynamics protein 1)
- pinn-1 (Peptidyl-prolyl cis-trans isomerase)
- npp-6 (NUP160 middle TPR domain-containing protein)
- adr-1 (A-to-I RNA editing regulator adr-1)
- spd-5 (Spindle-defective protein 5)
- rps-19 (Small ribosomal subunit protein eS19)
- nasp-2 (Tetratricopeptide SHNi-TPR domain-containing protein)
- ears-2 (Nondiscriminating glutamyl-tRNA synthetase EARS2, mitochondrial)
- ippk-1 (Inositol-pentakisphosphate 2-kinase)
- sna-2 (Small Nuclear RNA (snRNA) Associated protein)
- spd-1 (Protein regulator of cytokinesis 1)
- ahsa-1 (Activator of Hsp90 ATPase AHSA1-like N-terminal domain-containing protein)
- pole-1 (DNA polymerase epsilon catalytic subunit)
- mys-1 (Histone acetyltransferase Tip60 homolog)
- osgl-1
- dhhc-4 (DHHC-types zinc finger protein;Palmitoyltransferase;Zinc finger DHHC domain-containing protein 4)
- nrde-2 (Nuclear exosome regulator NRDE2)
- mex-1 (C3H1-type domain-containing protein)
- rpl-18A (Large ribosomal subunit protein eL20)
- ekl-4 (DNA methyltransferase 1-associated protein 1)
- fld-1 (TLC domain-containing protein fld-1)
- coa-3 (Cytochrome c oxidase assembly factor 3)
- cnk-1 (Connector enhancer of kinase suppressor of ras)
- rab-7 (Ras-related protein Rab-7a)
- thoc-5 (THO complex subunit 5)
- cox-6B (Cytochrome oxidase c subunit VIb)
- nhl-2 (B box-type domain-containing protein)
- hsr-9 (Protein hsr-9)
- tasp-1 (TASPase homolog)
- ced-5 (Dedicator of cytokinesis protein 1)
- let-630 (Small ribosomal subunit protein mS39)
- cyc-2.1 (Cytochrome c 2.1)
- dad-1 (Dolichyl-diphosphooligosaccharide--protein glycosyltransferase subunit dad-1)
- chaf-2 (CAF1B/HIR1 beta-propeller domain-containing protein)
- atx-2 (Ataxin-2 homolog;Sm domain-containing protein)
- hcp-6 (Condensin-2 complex subunit hcp-6)
- prp-19 (Pre-mRNA-processing factor 19)
- cdc-48.1 (Transitional endoplasmic reticulum ATPase homolog 1)
- sec-61.B (Protein transport protein Sec61 subunit beta)
- mrt-2 (Cell cycle checkpoint protein RAD1 homolog mrt-2)
- otub-2 (ubiquitinyl hydrolase 1)
- atad-3 (ATPase family AAA domain-containing protein 3)
- iscu-1 (NIF system FeS cluster assembly NifU N-terminal domain-containing protein)
- lact-9 (Beta-lactamase-related domain-containing protein)
- fib-1 (rRNA 2'-O-methyltransferase fibrillarin)
- hsp-3 (Heat shock 70 kDa protein C)
- set-2 (Histone-lysine N-methyltransferase set-2)
- mrps-35 (Small ribosomal subunit protein mS35 mitochondrial conserved domain-containing protein)
- nspc-17 (Nematode Specific Peptide family, group C)
- pph-4.1 (Serine/threonine-protein phosphatase 4 catalytic subunit 1)
- rps-23 (Small ribosomal subunit protein uS12)
- mut-15 (MUTator)
- mtcu-2 (Protein MTO1 homolog, mitochondrial)
- rtcb-1 (RNA-splicing ligase RtcB homolog)
- fubl-2 (K Homology domain-containing protein)
- pfd-5 (putative prefoldin subunit 5)
- lin-45 (Raf homolog serine/threonine-protein kinase)
- ari-1.4 (Ariadne domain-containing protein;RBR-type E3 ubiquitin transferase)
- rpl-35 (Large ribosomal subunit protein uL29)
- plrg-1 (Pleiotropic regulator 1)
- rps-28 (Small ribosomal subunit protein eS28)
- hsp-90 (Heat shock protein 90)
- npp-13 (Nuclear pore protein)
- iff-2 (Eukaryotic translation initiation factor 5A-2)
- ttll-4 (Tubulin polyglutamylase ttll-4)
- tufm-2 (protein-synthesizing GTPase)
- pfd-4 (putative prefoldin subunit 4)
- sas-4 (Spindle assembly abnormal protein 4)
- calu-2 (EF-hand domain-containing protein)
- eif-3.E (Eukaryotic translation initiation factor 3 subunit E)
- pptr-2 (Serine/threonine protein phosphatase 2A regulatory subunit)
- akap-17A (RRM domain-containing protein)
- tag-340 (START domain-containing protein)
- rpl-3 (Large ribosomal subunit protein uL3)
- mdt-8 (Mediator of RNA polymerase II transcription subunit 8)
- eel-1 (HECT-type E3 ubiquitin transferase)
- rae-1 (mRNA export factor rae-1)
- sws-1 (SWIM-type domain-containing protein)
- pck-2 (Phosphoenolpyruvate carboxykinase)
- larp-1 (La-related protein 1)
- mrpl-18 (Large ribosomal subunit protein uL18m)
- mog-3 (Pre-mRNA-splicing factor CWC25 homolog)
- bir-1 (Chromosomal passenger complex protein bir-1)
- exos-9 (Exosome complex component RRP45)
- rps-20 (Small ribosomal subunit protein uS10)
- zipt-9 (Zinc transporter ZIP9)
- rom-4 (Peptidase S54 rhomboid domain-containing protein;Rhomboid-like protein)
- wip-1 (WH2 domain-containing protein)
- cyn-10 (Peptidyl-prolyl cis-trans isomerase 10)
- hira-1 (Protein HIRA;Protein HIRA-like C-terminal domain-containing protein)
- cyn-4 (Peptidyl-prolyl cis-trans isomerase 4)
- twk-5 (Potassium channel domain-containing protein)
- supr-1 (SUPpressor of Rpm-1)
- sre-23 (Serpentine Receptor, class E (Epsilon))
- adm-4 (Disintegrin and metalloproteinase domain-containing protein 17 homolog)
- tag-124 (putative tRNA pseudouridine synthase tag-124)
- dnj-28 (J domain-containing protein)
- copz-1 (putative coatomer subunit zeta)
- mog-4 (putative pre-mRNA-splicing factor ATP-dependent RNA helicase mog-4)
- exoc-7 (Exocyst complex component 7)
- serp-1.1 (Stress-associated endoplasmic reticulum protein 2)
- rpl-15 (Large ribosomal subunit protein eL15)
- duo-3 (OTU domain-containing protein;ubiquitinyl hydrolase 1)
- sco-1 (Thioredoxin domain-containing protein)
- ufd-3 (PUL domain-containing protein;Ubiquitin fusion degradation protein 3 homolog)
- nsf-1 (Vesicle-fusing ATPase)
- mppb-1 (Mitochondrial-processing peptidase subunit beta)
- lig-4 (DNA ligase IV)

Transcription factor: ets-4 (Transcription factor ets-4)
